Organism: Homo sapiens
Source: MSigDB 2026.2.Hs, GO biological process

Members (22):
ACTR10 ARMC10 ARMCX1 ARMCX2 ARMCX3 ARMCX6 FEZ1 HDAC6 HIF1A HSBP1 KIF5A KIF5B KIF5C KIFC2 MAPT MGARP NEFH NEFL OPA1 SPAST SYBU TRAK1

Set: GOBP_AXONAL_TRANSPORT_OF_MITOCHONDRION
axonal transport of mitochondrion
Exact source: GO:0019896
